Gene set: Pancreas Inflammation MP:0001869
Species: Mus musculus
Database: Enrichr library MGI Mammalian Phenotype Level 4 2024
Set type: genes associated with a phenotype
Resource: http://www.informatics.jax.org/

Genes (23):
- Aire (autoimmune regulator)
- Ccpg1 (cell cycle progression 1)
- Ciita (class II transactivator)
- Cpa1 (carboxypeptidase A1, pancreatic)
- Fcgr2b (Fc receptor, IgG, low affinity IIb)
- Gad2 (glutamic acid decarboxylase 2)
- Il2 (interleukin 2)
- Lat (linker for activation of T cells)
- Lepr (leptin receptor)
- Lpo (lactoperoxidase)
- Map3k14 (mitogen-activated protein kinase kinase kinase 14)
- Men1 (multiple endocrine neoplasia 1)
- Nos2 (nitric oxide synthase 2, inducible)
- Pdx1 (pancreatic and duodenal homeobox 1)
- Ppia (peptidylprolyl isomerase A)
- Sell (selectin, lymphocyte)
- Smad3 (SMAD family member 3)
- Socs1 (suppressor of cytokine signaling 1)
- Tgfb1 (transforming growth factor, beta 1)
- Thbs1 (thrombospondin 1)
- Tlr7 (toll-like receptor 7)
- Top3b (topoisomerase (DNA) III beta)
- Trex1 (three prime repair exonuclease 1)
